Organism: Pseudomonas aeruginosa PAO1
Source: Gene Ontology annotations
Aspect: molecular function
Evidence codes: IBA biological aspect of ancestor

Genes annotated directly (2):
- mutM (formamidopyrimidine-DNA glycosylase): enables, IBA
- mutY (A/G-specific adenine glycosylase): enables, IBA

GO term: 8-oxo-7,8-dihydroguanine DNA N-glycosylase activity
Catalysis of the removal of 8-oxo-7,8-dihydroguanine bases by cleaving the N-C1' glycosidic bond between the oxidized purine and the deoxyribose sugar.
Identifier: GO:0034039
Synonyms: 8-oxoG DNA N-glycosylase activity
Parent terms: is a oxidized purine nucleobase lesion DNA N-glycosylase activity
